Organism: Mus musculus
Source: Gene Ontology annotations
Aspect: biological process
Evidence codes: IDA direct assay; IEA electronic annotation; IMP mutant phenotype; ISO sequence orthology; ISS sequence or structural similarity

Genes annotated directly (10):
- Abcb7 (ATP-binding cassette, sub-family B member 7): involved in, ISS; ISO
- Abcd1 (ATP-binding cassette, sub-family D member 1): involved in, IMP PMID:18723473; IMP PMID:22521832; IMP PMID:25583114; IEA
- Abcd2 (ATP-binding cassette, sub-family D member 2): involved in, IMP PMID:18723473; IEA
- Coxfa4l2 (cytochrome c oxidase associated subunit FA4L2): involved in, IDA PMID:22100406
- Hbp1 (high mobility group box transcription factor 1): involved in, IDA (occurs in macrophage) PMID:24675724
- Hif1a (hypoxia inducible factor 1, alpha subunit): involved in, IDA PMID:37558878; ISO
- Hspd1 (heat shock protein 1 (chaperonin)): involved in, IEA
- Park7 (Parkinson disease (autosomal recessive, early onset) 7): involved in, IMP PMID:22611253
- Ppara (peroxisome proliferator activated receptor alpha): acts upstream of, ISO
- Rhoa (ras homolog family member A): involved in, IMP PMID:25398325

Genes annotated directly: involved in, ISO; IEA (4):
Cflar, Prkn, Ca3, Ndufc2

Genes annotated directly: involved in, ISO (8):
Ptgr1, Sirt1, Smarca4, Ctns, Mfn2, Ins1, Adcy10, Ins2

Further genes annotated to more specific terms (3):
- Fyn (Fyn proto-oncogene, Src family tyrosine kinase)
- Mpv17l (Mpv17 transgene, kidney disease mutant-like)
- Stat3 (signal transducer and activator of transcription 3)

GO term: negative regulation of reactive oxygen species biosynthetic process
Any process that stops, prevents or reduces the frequency, rate or extent of reactive oxygen species biosynthetic process.
Identifier: GO:1903427
Synonyms: down regulation of reactive oxygen species anabolism; down regulation of reactive oxygen species biosynthesis; down regulation of reactive oxygen species biosynthetic process; down regulation of reactive oxygen species formation; down regulation of reactive oxygen species synthesis; down-regulation of reactive oxygen species anabolism
Parent terms: is a negative regulation of biosynthetic process; is a regulation of reactive oxygen species biosynthetic process; is a negative regulation of reactive oxygen species metabolic process
Regulates: negatively regulates reactive oxygen species biosynthetic process
Child terms with annotated genes: negative regulation of hydrogen peroxide biosynthetic process (4)
